Organism: Arabidopsis thaliana
Source: Gene Ontology annotations
Aspect: biological process
Evidence codes: IEA electronic annotation

Genes annotated directly (3):
- AT3G04490 (exportin-4 protein): involved in, IEA
- AT4G38092 (exportin-4 protein): involved in, IEA
- AT5G06120 (ARM repeat superfamily protein): involved in, IEA

Further genes annotated to more specific terms (112):
- RAN2
- AT5G49305 (importin subunit alpha)
- NUA
- NMD3 (nonsense-mediated mRNA decay NMD3 family protein)
- AT3G27100 (transcription/mRNA export factor)
- NIG
- RAN4
- THO7 (Tho complex subunit 7/Mft1p)
- CTEXP (kinase family with ARM repeat domain-containing protein)
- PRR5 (two-component response regulator-like protein)
- THO2 (THO2)
- AT4G12760 (RPA-interacting protein A)
- AT4G32910
- AT4G23910 (uncharacterized protein)
- RANGAP1 (RAN GTPase activating protein 1)
- AT4G27640 (ARM repeat superfamily protein)
- AT1G59660 (Nucleoporin autopeptidase)
- AT3G01340 (Transducin/WD40 repeat-like superfamily protein)
- SAR3 (SUPPRESSOR OF AUXIN RESISTANCE 3)
- EMB2766
- ATL5
- EER5 (proteasome family protein)
- THO1
- FHY1
- AT3G08943 (ARM repeat superfamily protein)
- GRP7 (cold, circadian rhythm, and rna binding 2)
- AT2G30050 (transducin family protein / WD-40 repeat family protein)
- NUP1
- RANGAP2 (RAN GTPase activating protein 2)
- emb2734 (ARM repeat superfamily protein)
- AT1G24310
- NTF2B
- AT3G08960 (ARM repeat superfamily protein)
- AT3G20430 (phosphorylated adapter RNA export-like protein)
- LNO1
- FHL (far-red-elongated hypocotyl1-like protein)
- AT2G30060 (Pleckstrin homology (PH) domain superfamily protein)
- AT3G49990 (Low temperature viability protein)
- GLE1 (nucleoporin GLE1-like protein)
- SAC3C (SAC3/GANP/Nin1/mts3/eIF-3 p25 family)
- AT4G05523 (nucleoporin GLE1-like protein)
- AT3G15970 (NUP50 (Nucleoporin 50 kDa) protein)
- NTL (NTF2-like protein)
- XPO1A (exportin 1A)
- AT4G24880 (snurportin-1 protein)
- SAR1
- AT3G17340 (ARM repeat superfamily protein)
- MOS14 (ARM repeat superfamily protein)
- AT1G63540 (hydroxyproline-rich glycoprotein family protein)
- SAD2 (ARM repeat superfamily protein)
- PSD (ARM repeat superfamily protein)
- MOS6 (ARM repeat superfamily protein)
- AT1G12930 (ARM repeat superfamily protein)
- AT2G16960 (ARM repeat superfamily protein)
- LOS4 (P-loop containing nucleoside triphosphate hydrolases superfamily protein)
- AT4G31520 (SDA1 family protein)
- IMPA-4 (importin alpha isoform 4)
- eIF6B (Translation initiation factor IF6)
- ABH1 (ARM repeat superfamily protein)
- IMPA-1 (importin alpha isoform 1)
- RAE1 (Transducin/WD40 repeat-like superfamily protein)
- DWA1 (DWD (DDB1-binding WD40 protein) hypersensitive to ABA 1)
- RANBP1 (RAN binding protein 1)
- PP5.2 (protein phosphatase 5.2)
- RAN-1
- ALY4 (ALWAYS EARLY 4)
- AT5G59950 (RNA-binding (RRM/RBD/RNP motifs) family protein)
- CBP20 (CAP-binding protein 20)
- AT3G16310 (mitotic phosphoprotein N' end (MPPN) family protein)
- AT4G38760 (nucleoporin (DUF3414))
- NTF2A
- AT2G41620 (Nucleoporin interacting component (Nup93/Nic96-like) family protein)
- AT1G52380 (NUP50 (Nucleoporin 50 kDa) protein)
- THO5 (THO complex, subunit 5)
- EMB3142
- RID2 (S-adenosyl-L-methionine-dependent methyltransferases superfamily protein)
- eIF6A (Translation initiation factor IF6)
- AT2G05120 (Nucleoporin, Nup133/Nup155-like protein)
- HST
- AT1G10390 (Nucleoporin autopeptidase)
- MOS11 (Protein MODIFIER OF SNC1 11)
- AT1G66080 (hikeshi-like protein)
- PUM23 (pumilio 23)
- AT5G53480 (ARM repeat superfamily protein)
- AT3G57350 (Nucleoporin interacting component (Nup93/Nic96-like) family protein)
- IMPA-8 (importin alpha isoform 8)
- AT1G66260 (RNA-binding (RRM/RBD/RNP motifs) family protein)
- AT3G59020 (ARM repeat superfamily protein)
- AT5G02530 (RNA-binding (RRM/RBD/RNP motifs) family protein)
- AT1G13160 (ARM repeat superfamily protein)
- MOS7
- VIP1 (VIRE2-interacting protein 1)
- DSS1(I) (deletion of SUV3 suppressor 1(I))
- SAC3B (SAC3/GANP/Nin1/mts3/eIF-3 p25 family)
- TEX1 (Transducin/WD40 repeat-like superfamily protein)
- IMPA-7 (importin alpha isoform 7)
- SIRANBP (Pleckstrin homology (PH) domain superfamily protein)
- IMPA-6 (importin alpha isoform 6)
- RAN3 (RAN GTPase 3)
- IMPA-9 (importin alpha isoform 9)
- AT2G46520 (cellular apoptosis susceptibility protein, putative / importin-alpha re-exporter)
- AT1G26170 (ARM repeat superfamily protein)
- NUP155 (nucleoporin 155)
- AT3G07090 (PPPDE putative thiol peptidase family protein)
- AT3G08947 (ARM repeat superfamily protein)
- XPO1B (exportin 1B)
- DSS1(V) (DSS1 homolog on chromosome V)
- IMPA-5 (importin alpha isoform 5)
- AT3G14120
- IMPA-2 (importin alpha isoform 2)
- AT4G37130 (hydroxyproline-rich glycoprotein family protein)
- TRN1

GO term: nuclear transport
The directed movement of substances into, out of, or within the nucleus.
Identifier: GO:0051169
Synonyms: nucleus transport
Parent terms: is a intracellular transport
Child terms with annotated genes: nucleocytoplasmic transport (115)
